GO term: protein tyrosine kinase collagen receptor activity
Species: Canis lupus familiaris
Database: Gene Ontology annotations
Description: Combining with collagen and transmitting the signal from one side of the membrane to the other to initiate a change in cell activity by catalysis of the reaction: ATP + a protein-L-tyrosine = ADP + a protein-L-tyrosine phosphate.
Identifier: GO:0038062
Synonyms: collagen RTK activity
Parent terms: is a transmembrane receptor protein tyrosine kinase activity; is a collagen receptor activity
Aspect: molecular function
Evidence codes: IBA biological aspect of ancestor; IEA electronic annotation

Genes annotated directly (2):
- DDR2 (discoidin domain receptor tyrosine kinase 2): enables, IBA; IEA
- DDR1 (discoidin domain receptor tyrosine kinase 1): enables, IBA; IEA
